# hindlimb digit

Organism: Mus musculus
Source: Alliance of Genome Resources curated wild-type expression
Aspect: anatomical structure
Further genes annotated only to more specific terms: 332

Genes expressed here (89):
- Adra2a (adrenergic receptor, alpha 2a): (TS22, RNA in situ) PMID:9415717
- Aldh1a2 (aldehyde dehydrogenase family 1, subfamily A2): (TS22, RNA in situ) PMID:25861444
- Bambi (BMP and activin membrane-bound inhibitor): (TS22, RNA in situ) PMID:11165491; (TS23, RNA in situ) PMID:11165491
- Bmp2 (bone morphogenetic protein 2): (TS20, RNA in situ) PMID:10398531
- Cdh22 (cadherin 22): (TS20, RNA in situ) PMID:10398531
- Cdh5 (cadherin 5): (TS23, RNA in situ) PMID:30225906; (TS21, RNA in situ) PMID:30225906; 1 more
- Cep164 (centrosomal protein 164): (TS20, knock-in reporter) PMID:31990917
- Chd2 (chromodomain helicase DNA binding protein 2): (TS22, RNA in situ) PMID:30277262
- Chd8 (chromodomain helicase DNA binding protein 8): (TS22, RNA in situ) PMID:30277262
- Chrd (chordin): (TS23, RNA in situ) PMID:10767089
- Col10a1 (collagen, type X, alpha 1): (TS25, RNA in situ) PMID:17720815
- Col2a1 (collagen, type II, alpha 1): (TS20, RNA in situ) PMID:10208739; (TS20, RNA in situ) PMID:12198547; 3 more
- Cyp26b1 (cytochrome P450, family 26, subfamily b, polypeptide 1): (TS22, RNA in situ) PMID:25861444; (TS21, RNA in situ) PMID:25861444; 1 more
- Daam2 (dishevelled associated activator of morphogenesis 2): (TS20, RNA in situ) PMID:15533824
- Egfl6 (EGF-like-domain, multiple 6): (TS24, RNA in situ) PMID:11044626
- Elk3 (ETS transcription factor ELK3): (TS24, RNA in situ) PMID:11287193
- Eogt (EGF domain specific O-linked N-acetylglucosamine transferase): (TS20, RNA in situ) PMID:23522784
- Eomes (eomesodermin): (TS22, RNA in situ) PMID:10407135
- Evx2 (even-skipped homeobox 2): (TS22, RNA in situ) PMID:7579515
- Fam181b (family with sequence similarity 181, member B): (TS22, RNA in situ) PMID:26407640; (TS21, RNA in situ) PMID:26407640
- Fbn1 (fibrillin 1): (TS21, immunohistochemistry) PMID:11470817
- Fbn2 (fibrillin 2): (TS21, immunohistochemistry) PMID:11470817
- Fgf8 (fibroblast growth factor 8): (TS22, RNA in situ) PMID:10470645
- Fzd6 (frizzled class receptor 6): (TS24, knock-in reporter) PMID:21665003; (TS22, knock-in reporter) PMID:21665003
- Gdf5 (growth differentiation factor 5): (TS20, RNA in situ) PMID:9603738; (TS20, RNA in situ) PMID:28169396; 4 more
- Gdf7 (growth differentiation factor 7): (TS22, RNA in situ) PMID:12606286
- Gli1 (GLI-Kruppel family member GLI1): (TS20, RNA in situ) PMID:16207730; (TS21, RNA in situ) PMID:9152005
- Gli3 (GLI-Kruppel family member GLI3): (TS20, RNA in situ) PMID:10208739
- Hhip (Hedgehog-interacting protein): (TS20, RNA in situ) PMID:16059910; (TS21, RNA in situ) PMID:16059910
- Hic1 (hypermethylated in cancer 1): (TS23, knock-in reporter) PMID:21309068
- Hoxa13 (homeobox A13): (TS22, RNA in situ) PMID:20034107
- Hoxd13 (homeobox D13): (TS25, RNA in situ) PMID:7579515
- Id1 (inhibitor of DNA binding 1, HLH protein): (TS21, RNA in situ) PMID:1361374
- Ift46 (intraflagellar transport 46): (TS25, RNA in situ) PMID:17720815
- Igfbp2 (insulin-like growth factor binding protein 2): (TS22, RNA in situ) PMID:10926090
- Igfbp5 (insulin-like growth factor binding protein 5): (TS21, RNA in situ) PMID:10926090
- Ihh (Indian hedgehog): (TS22, RNA in situ) PMID:9152005; (TS22, RNA in situ) PMID:11118883
- Irx1 (Iroquois homeobox 1): (TS20, RNA in situ) PMID:20408909; (TS20, RNA in situ) PMID:11472848
- Irx2 (Iroquois homeobox 2): (TS20, RNA in situ) PMID:20408909; (TS22, RNA in situ) PMID:11472848
- Irx3 (Iroquois related homeobox 3): (TS21, RNA in situ) PMID:20408909; (TS22, RNA in situ) PMID:20408909
- Irx4 (Iroquois homeobox 4): (TS22, RNA in situ) PMID:20408909
- Irx5 (Iroquois homeobox 5): (TS22, RNA in situ) PMID:20408909
- Kera (keratocan): (TS22, RNA in situ) PMID:10854782
- Lef1 (lymphoid enhancer binding factor 1): (TS22, RNA in situ) PMID:8223271
- Lgr5 (leucine rich repeat containing G protein coupled receptor 5): (TS20, RNA in situ) PMID:9920770
- Lmx1b (LIM homeobox transcription factor 1 beta): (TS23, RNA in situ) PMID:15183306; (TS21, RNA in situ) PMID:15183306; 1 more
- Mab21l2 (mab-21-like 2): (TS21, RNA in situ) PMID:10495284; (TS20, RNA in situ) PMID:10495284
- Mecp2 (methyl CpG binding protein 2): (TS22, RNA in situ) PMID:15780747
- Meis2 (Meis homeobox 2): (TS22, RNA in situ) PMID:25861444
- Met (met proto-oncogene, receptor tyrosine kinase): (TS20, RNA in situ) PMID:11061428
- Msx1 (msh homeobox 1): (TS25, RNA in situ) PMID:11476582; (TS21, RNA in situ) PMID:1361374; 1 more
- Msx2 (msh homeobox 2): (TS21, RNA in situ) PMID:26813283
- Naip1 (NLR family, apoptosis inhibitory protein 1): (TS20, RNA in situ) PMID:11930148
- Nkx3-2 (NK3 homeobox 2): (TS22, RNA in situ) PMID:9256352
- Pcsk6 (proprotein convertase subtilisin/kexin type 6): (TS24, RNA in situ) PMID:8698813
- Pdia3 (protein disulfide isomerase associated 3): (TS20, immunohistochemistry) PMID:15858817
- Pimreg (PICALM interacting mitotic regulator): (TS22, RNA in situ) PMID:19383357; (TS21, RNA in situ) PMID:19383357
- Pitx1 (paired-like homeodomain transcription factor 1): (TS21, RNA in situ) PMID:22071103
- Plagl1 (pleiomorphic adenoma gene-like 1): (TS20, RNA in situ) PMID:11578877
- Plpp3 (phospholipid phosphatase 3): (TS21, knock-in reporter) PMID:19123136
- Prrx1 (paired related homeobox 1): (TS24, immunohistochemistry) PMID:11747080
- Prrx2 (paired related homeobox 2): (TS24, immunohistochemistry) PMID:11748565
- Ptch1 (patched 1): (TS21, RNA in situ) PMID:18957550; (TS20, RNA in situ) PMID:18957550; 1 more
- Rara (retinoic acid receptor, alpha): (TS21, RNA in situ) PMID:10842077
- Rarb (retinoic acid receptor, beta): (TS22, RNA in situ) PMID:25861444; (TS21, RNA in situ) PMID:25861444
- Rdh10 (retinol dehydrogenase 10 (all-trans)): (TS22, RNA in situ) PMID:25861444
- Robo2 (roundabout guidance receptor 2): (TS21, RNA in situ) PMID:11472852
- Rspo3 (R-spondin 3): (TS20, RNA in situ) PMID:17035101
- Rspo4 (R-spondin 4): (TS23, RNA in situ) PMID:17041604
- Scx (scleraxis scleraxis bHLH transcription factor): (TS20, RNA in situ) PMID:30225906; (TS22, RNA in situ) PMID:30225906; 3 more
- Selenop (selenoprotein P): (TS22, RNA in situ) PMID:18956332
- Sema3a (sema domain, immunoglobulin domain (Ig), short basic domain, secreted, (semaphorin) 3A): (TS21, RNA in situ) PMID:28555754
- Septin2 (septin 2): (TS21, RNA in situ) PMID:16059910; (TS20, RNA in situ) PMID:16059910
- Sfrp2 (secreted frizzled-related protein 2): (TS23, RNA in situ) PMID:18729207
- Shox2 (SHOX homeobox 2): (TS23, RNA in situ) PMID:9466998
- Slit2 (slit guidance ligand 2): (TS22, RNA in situ) PMID:10349621
- Slit3 (slit guidance ligand 3): (TS21, RNA in situ) PMID:10349621
- Smad1 (SMAD family member 1): (TS20, immunohistochemistry) PMID:33217406; (TS21, immunohistochemistry) PMID:33217406
- Smad5 (SMAD family member 5): (TS20, immunohistochemistry) PMID:33217406; (TS21, immunohistochemistry) PMID:33217406
- Sned1 (sushi, nidogen and EGF-like domains 1): (TS22, RNA in situ) PMID:15162516
- Sox9 (SRY (sex determining region Y)-box 9): (TS21, RNA in situ) PMID:12413903
- Stc1 (stanniocalcin 1): (TS23, immunohistochemistry) PMID:11691643
- Sufu (SUFU negative regulator of hedgehog signaling): (TS22, RNA in situ) PMID:11557033; (TS23, RNA in situ) PMID:11557033; 1 more
- Tagln2 (transgelin 2): (TS26, RNA in situ) PMID:12049783
- Tcf7 (transcription factor 7, T cell specific): (TS21, RNA in situ) PMID:8223271
- Twist2 (twist basic helix-loop-helix transcription factor 2): (TS21, RNA in situ) PMID:7589808; (TS23, RNA in situ) PMID:7589808
- Wnt4 (WNT family member 4): (TS23, RNA in situ) PMID:18729207
- Wnt9a (WNT family member 9A): (TS23, RNA in situ) PMID:18729207
- Zfp157 (zinc finger protein 157): (TS24, knock-in reporter) PMID:23315963

Identifier: EMAPA:32649
Parent terms: is a limb digit; part of foot
Child terms with annotated genes: hindlimb digit 1 (226); hindlimb digit 2 (284); hindlimb digit 3 (284); hindlimb digit 4 (278); hindlimb digit 5 (215); metatarsus (152); hindlimb phalanx (177); hindlimb digit skin (20); hindlimb digit epithelium (2); hindlimb digit mesenchyme (121); hindlimb phalanx cartilage condensation (10); hindlimb phalanx pre-cartilage condensation (14); metatarsus cartilage condensation (12); metatarsus pre-cartilage condensation (11); metatarsus mesenchyme (6); hindlimb interphalangeal joint (11)
